# ST14

Organism: Homo sapiens
Source: miEAA, miRTarBase mature

microRNAs (3):
- hsa-miR-615-3p
- hsa-miR-335-5p
- hsa-miR-27b-3p
